# Golgi cis cisterna membrane

Organism: Candida albicans SC5314
Source: Gene Ontology annotations
Aspect: cellular component
Evidence codes: IBA biological aspect of ancestor

The lipid bilayer surrounding any of the thin, flattened compartments that form the cis portion of the Golgi complex.

Genes annotated directly (1):
- CAALFM_C406770WA (metal cation transporter): is active in, IBA

Identifier: GO:1990674
Synonyms: cis-Golgi cisterna membrane; Golgi apparatus cis cisterna membrane
Parent terms: is a Golgi cisterna membrane; part of Golgi cis cisterna
